# P00020 FAS signaling pathway

Organism: Mus musculus
Source: miEAA, miRWalk Pathways mature

microRNAs (32):
mmu-let-7b-5p, mmu-miR-101a-3p, mmu-miR-122-5p, mmu-miR-124-3p, mmu-miR-133a-3p, mmu-miR-134-5p, mmu-miR-136-5p, mmu-miR-146a-5p, mmu-miR-149-5p, mmu-miR-155-5p, mmu-miR-16-5p, mmu-miR-17-5p, mmu-miR-181b-5p, mmu-miR-21a-5p, mmu-miR-223-3p, mmu-miR-23a-3p, mmu-miR-23b-3p, mmu-miR-24-3p, mmu-miR-26a-5p, mmu-miR-297a-5p, mmu-miR-30e-5p, mmu-miR-340-5p, mmu-miR-34b-5p, mmu-miR-362-5p, mmu-miR-425-5p,
mmu-miR-451a, mmu-miR-503-5p, mmu-miR-709, mmu-miR-758-3p, mmu-miR-7b-5p, mmu-miR-9-5p, mmu-miR-92a-3p
